pcg
Homo sapiens, Harmonizome dataset GeneRIF Biological Term Annotations

Set type: biological term
Association: gene-biological term associations from literature-supported statements describing functions of genes
Measurement: association by literature curation

Genes (30):
BMI1, CBX4, CDKN2A, CDKN2B, CDT1, CYP1B1, DNMT1, EZH2, GMNN, H3C2, HDAC2, HOXA4, HOXA9, HOXD11, HOXD12, JARID2, KDM5B, LTBP2, MEIS1, MYC, MYOC, PHC1, RING1, RNF2, RPS6KA4,
RPS6KA5, TFCP2, TYR, UBAP2L, ZBTB16
